Organism: Danio rerio
Source: FishEnrichr library GO Biological Process GeneRIF Predicted zscore
Set type: genes predicted for the term from their co-expression with genes already linked to it

Genes (77):
- smo (smoothened, frizzled class receptor)
- gli2b (GLI family zinc finger 2b)
- sox9a (SRY-box transcription factor 9a)
- notch3 (notch receptor 3)
- ajuba (ajuba LIM protein)
- ybx1 (Y box binding protein 1)
- igf2bp1 (insulin like growth factor 2 mRNA binding protein 1)
- wnt5b (wingless-type MMTV integration site family, member 5b)
- efnb2b (ephrin B2b)
- fgfr1a (fibroblast growth factor receptor 1a)
- ephb4a (eph receptor B4a)
- unc45b (unc-45 myosin chaperone B)
- cad (carbamoyl-phosphate synthetase 2, aspartate transcarbamylase, and dihydroorotase)
- plxnb2a.1 (plexin b2a, tandem duplicate 1)
- boc (BOC cell adhesion associated, oncogene regulated)
- meis3 (myeloid ecotropic viral integration site 3)
- akt2 (AKT serine/threonine kinase 2)
- prpf8 (pre-mRNA processing factor 8)
- cyp2aa9 (cytochrome P450, family 2, subfamily AA, polypeptide 9)
- vangl2 (VANGL planar cell polarity protein 2)
- hspg2 (heparan sulfate proteoglycan 2)
- pdgfra (platelet-derived growth factor receptor, alpha polypeptide)
- greb1 (growth regulating estrogen receptor binding 1)
- dld (deltaD)
- alcamb (activated leukocyte cell adhesion molecule b)
- ackr3b (atypical chemokine receptor 3b)
- frem1b (Fras1 related extracellular matrix 1b)
- cav1 (caveolin 1)
- foxc1a (forkhead box C1a)
- smarca4a (SWI/SNF related BAF chromatin remodeling complex subunit ATPase 4a)
- cemip2 (cell migration inducing hyaluronidase 2)
- zbtb16a (zinc finger and BTB domain containing 16a)
- cers2b (ceramide synthase 2b)
- gli2a (GLI family zinc finger 2a)
- fn1a (fibronectin 1a)
- cdon (cell adhesion associated, oncogene regulated)
- wee1 (WEE1 G2 checkpoint kinase)
- col18a1a (collagen type XVIII alpha 1 chain a)
- fermt2 (FERM domain containing kindlin 2)
- mmp15b (matrix metallopeptidase 15b)
- myh10 (myosin, heavy chain 10, non-muscle)
- col4a6 (collagen, type IV, alpha 6)
- hoxb1a (homeobox B1a)
- tp53bp2a (tumor protein p53 binding protein, 2a)
- wls (Wnt ligand secretion mediator)
- hmcn2 (hemicentin 2)
- lamb1a (laminin subunit beta 1a)
- selenon (selenoprotein N)
- dusp6 (dual specificity phosphatase 6)
- fzd7a (frizzled class receptor 7a)
- creb3l2 (cAMP responsive element binding protein 3 like 2)
- fbn3 (fibrillin 3)
- ephb4b (eph receptor B4b)
- cdh2 (cadherin 2, type 1, N-cadherin (neuronal))
- kdr (kinase insert domain receptor (a type III receptor tyrosine kinase))
- sec31a (SEC31 homolog A, COPII coat complex component)
- fzd2 (frizzled class receptor 2)
- sulf1 (sulfatase 1)
- amotl2a (angiomotin like 2a)
- gpc4 (glypican 4)
- notch1b (notch receptor 1b)
- col4a5 (collagen type IV alpha 5 chain)
- prdm5 (PR domain containing 5)
- myo1cb (myosin Ic, paralog b)
- pard6gb (par-6 family cell polarity regulator gamma b)
- ctnna1 (catenin alpha 1)
- inppl1a (inositol polyphosphate phosphatase like 1a)
- gli1 (GLI family zinc finger 1)
- dag1 (dystroglycan 1)
- plod1a (procollagen-lysine, 2-oxoglutarate 5-dioxygenase 1a)
- net1 (neuroepithelial cell transforming 1)
- jam3b (junctional adhesion molecule 3b)
- frem3 (Fras1 related extracellular matrix 3)
- krt8 (keratin 8)
- rock2a (rho-associated, coiled-coil containing protein kinase 2a)
- slc2a10 (solute carrier family 2 member 10)
- vclb (vinculin b)

Gene list: retinal pigment epithelium development (GO:0003406)
